# distal myopathy with rimmed vacuoles

Organism: Mus musculus
Source: Alliance of Genome Resources disease annotations
Evidence codes: IEA electronic annotation

A distal myopathy that is characterized by adult onset of muscle weakness affecting the distal upper and lower limbs, which may result in walking difficulties, as well as proximal weakness of the shoulder girdle muscles and that has material basis in by heterozygous mutation in the SQSTM1 gene on chromosome 5q35.

Associated genes (1):
- Sqstm1 (sequestosome 1): implicated via orthology, IEA based on SQSTM1 (Hsa)

Identifier: DOID:0081363
Synonyms: distal myopathy, with or without rimmed vacuoles
Parent terms: is a autosomal dominant disease; is a distal myopathy
